# integral component of mitochondrial outer membrane (GO:0031307)

Organism: Danio rerio
Source: FishEnrichr library GO Cellular Component 2018
Set type: genes annotated to a Gene Ontology cellular component

Genes (11):
- fis1 (fission, mitochondrial 1)
- gdap1l1 (ganglioside induced differentiation associated protein 1 like 1)
- mul2 (mitochondrial E3 ubiquitin protein ligase 2)
- fundc2 (fun14 domain containing 2)
- rhot1b (ras homolog family member T1)
- tomm20b (translocase of outer mitochondrial membrane 20b)
- rhot1a (ras homolog family member T1a)
- gdap1 (ganglioside induced differentiation associated protein 1)
- rhot2 (ras homolog family member T2)
- fundc1 (FUN14 domain containing 1)
- tafazzin (tafazzin, phospholipid-lysophospholipid transacylase)
